Disease: primary ovarian insufficiency 3
Species: Xenopus laevis
Database: Alliance of Genome Resources disease annotations
Description: A primary ovarian insufficiency characterized by the cessation of ovarian function before the age of 40 years, with amenorrhea, hypoestrogenism, and elevated serum gonadotropin concentrations that has material basis in heterozygous mutation in the FOXL2 gene on chromosome 3q22.
Identifier: DOID:0080860
Synonyms: POF3; premature ovarian failure 3
Parent terms: is a autosomal dominant disease; is a primary ovarian insufficiency
Evidence codes: IEA electronic annotation

Associated genes (2):
- foxl2.S (forkhead box L2 S homeolog): implicated via orthology, IEA based on FOXL2 (Hsa)
- foxl2.L (forkhead box L2 L homeolog): implicated via orthology, IEA based on FOXL2 (Hsa)
